WNK3 (WNK lysine deficient protein kinase 3)
Homo sapiens, KEA3, BioGRID 2021 library

Content: binding partners from BioGRID

Interacting proteins (11):
- CCT7 (chaperonin containing TCP1 subunit 7)
- H1-5 (H1.5 linker histone, cluster member)
- KLHL2 (kelch like family member 2)
- KLHL3 (kelch like family member 3)
- LBX1 (ladybird homeobox 1)
- LMBR1L (limb development membrane protein 1 like)
- NEDD4L (NEDD4 like E3 ubiquitin protein ligase)
- REL (REL proto-oncogene, NF-kB subunit)
- SPDL1 (spindle apparatus coiled-coil protein 1)
- TSC22D2 (TSC22 domain family member 2)
- TSC22D4 (TSC22 domain family member 4)
